abnormal protein glycosylation during vegetative growth
Schizosaccharomyces pombe, PomBase single-locus phenotype annotations

A cellular process phenotype observed in the vegetative growth phase of the life cycle in which the glycosylation of one or more specific proteins, or of specific protein sites, is abnormal. Protein glycosylation is the addition of a carbohydrate or carbohydrate derivative unit to a protein amino acid.

Identifier: FYPO:0001910
Parent terms: is a abnormal protein modification during vegetative growth
Child terms with annotated genes: decreased protein glycosylation during vegetative growth (16); abnormal protein N-linked glycosylation during vegetative growth (5); abolished protein galactosylation during vegetative growth (2); decreased protein galactosylation during vegetative growth (1)

Genes whose perturbation gives this phenotype (5):
- dsc2 (Dsc E3 ligase complex subunit Dsc2): dsc2delta (deletion, Western blot assay) PMID:25918164
- sar1 (Arf family GTPase SAR1): sar1-1 (amino_acid_mutation, Not assayed or wild type, Western blot assay) PMID:25918164
- dsc1 (ubiquitin-protein ligase E3): dsc1-C634A (amino_acid_mutation, Not assayed or wild type, Western blot assay) PMID:25918164; dsc1-L675D (amino_acid_mutation, Not assayed or wild type, Western blot assay) PMID:25918164
- alg10 (dolichyl-phosphate-glucose--glycolipid alpha-glucosyltransferase Alg10): alg10delta (deletion, cell growth assay) PMID:30389790
- ubc4 (ubiquitin-conjugating enzyme Ubc4): ubc4-P61S (amino_acid_mutation, Not assayed or wild type, Western blot assay) PMID:25918164

Further genes annotated to more specific terms (19):
ogm1, dsc3, mga2, pho1, dsc4, mpg1, tht1, gms1, meu17, omh1, pmr1, cdc48, erd1, och1, ogm4, uge1, alg6, ufd1, alg3
